# 19286929-SuppTable3

Organism: Homo sapiens
Source: Harmonizome dataset GeneSigDB Published Gene Signatures
Set type: PubMedID
Association: gene-PubMedID associations by PubMedID of publication reporting gene signature
Measurement: association by data aggregation

Genes (19):
ENTPD1, TXNRD1, LYVE1, CBR3, PMM1, FAM107A, ADH7, ENTPD5, ALDH3A1, ABCA1, SELENBP1, TCN2, CYP1A1, ZBTB16, SEMA7A, UCP2, GLUL, CYP1B1, RGCC

Study: PMID:19286929
Link: http://genesigdb.org/genesigdb/signaturedetail.jsp?signatureId=19286929-SuppTable3
